# von Willebrand's disease 3

Organism: Xenopus tropicalis
Source: Alliance of Genome Resources disease annotations
Evidence codes: IEA electronic annotation

A von Willebrand's disease characterized by autosomal recessive inheritance of a severe quantitative defect or virtual absence of VWF in plasma, prolonged bleeding time, and more severe bleeding tendencies compared to the other types of von Willebrand disease that has material basis in homozygous or compound heterozygous mutation in the VWF gene which maps to chromosome 12p13.

Associated genes (1):
- vwf (von Willebrand factor): implicated via orthology, IEA based on VWF (Hsa)

Identifier: DOID:0111054
Synonyms: Type 3 Von Willebrand's Disease; Type 3 VWD; Von Willebrand disease III; von Willebrand disease, severe form; von Willebrand disease type 3; von Willebrand disease type III
Parent terms: is a von Willebrand's disease
